GO term: class I DNA-(apurinic or apyrimidinic site) endonuclease activity
Species: Aspergillus nidulans FGSC A4
Database: Gene Ontology annotations
Description: Catalysis of the cleavage of an AP site 3' of the baseless site by a beta-lyase mechanism, leaving an unsaturated aldehyde, termed a 3'-(4-hydroxy-5-phospho-2-pentenal) residue, and a 5'-phosphate.
Identifier: GO:0140078
Synonyms: AP site-DNA 5'-phosphomonoester-lyase activity; class I DNA-(apurinic or apyrimidinic site) lyase activity; DNA-(apurinic or apyrimidinic site) 5'-phosphomonoester-lyase activity; DNA-(apurinic or apyrimidinic site) lyase activity
Parent terms: is a DNA-(apurinic or apyrimidinic site) endonuclease activity; is a carbon-oxygen lyase activity
Aspect: molecular function
Evidence codes: IEA electronic annotation

Genes annotated directly (3):
- ANIA_06682 (8-oxoguanine glycosylase OGG1): enables, IEA
- ANIA_03629 (putative formamidopyrimidine-DNA glycosylase): enables, IEA
- ANIA_10978 (endonuclease III domain-containing protein): enables, IEA
